Organism: Homo sapiens
Source: Harmonizome dataset GO Biological Process Annotations 2025
Set type: biological process
Association: gene-biological process associations from curated gene annotations
Measurement: association by literature curation

Genes (32):
- TTR (transthyretin)
- NCAPG (non-SMC condensin I complex subunit G)
- H2BW1 (H2B.W histone 1)
- H1-7 (H1.7 linker histone)
- H1-0 (H1.0 linker histone)
- H1-8 (H1.8 linker histone)
- NCAPH (non-SMC condensin I complex subunit H)
- NCAPD3 (non-SMC condensin II complex subunit D3)
- ACIN1 (apoptotic chromatin condensation inducer 1)
- H1-5 (H1.5 linker histone, cluster member)
- H1-10 (H1.10 linker histone)
- H1-1 (H1.1 linker histone, cluster member)
- AKAP8L (A-kinase anchoring protein 8 like)
- H1-6 (H1.6 linker histone, cluster member)
- CHMP1A (charged multivesicular body protein 1A)
- CDCA5 (cell division cycle associated 5)
- TOP2A (DNA topoisomerase II alpha)
- TENT4A (terminal nucleotidyltransferase 4A)
- GPER1 (G protein-coupled estrogen receptor 1)
- NUSAP1 (nucleolar and spindle associated protein 1)
- DFFB (DNA fragmentation factor subunit beta)
- KMT5A (lysine methyltransferase 5A)
- ERN2 (endoplasmic reticulum to nucleus signaling 2)
- NCAPD2 (non-SMC condensin I complex subunit D2)
- H1-2 (H1.2 linker histone, cluster member)
- H1-3 (H1.3 linker histone, cluster member)
- PHF13 (PHD finger protein 13)
- PLK1 (polo like kinase 1)
- NCAPH2 (non-SMC condensin II complex subunit H2)
- H1-4 (H1.4 linker histone, cluster member)
- RAB33B (RAB33B, member RAS oncogene family)
- SMC4 (structural maintenance of chromosomes 4)

Set: chromosome condensation
The progressive compaction of dispersed interphase chromatin into threadlike chromosomes prior to mitotic or meiotic nuclear division, or during apoptosis, in eukaryotic cells. (Gene Ontology, GO_0030261)
Link: http://amigo.geneontology.org/amigo/term/GO:0030261
